Organism: Homo sapiens
Source: ChEA3 tissue library, lung
Content: genes co-expressed with the factor in samples of this tissue

Co-expressed genes (300):
RP11-334E6.2, KLHL30, SLC2A4, PPM1N, PCNX2, AC000367.1, ZNF280B, SLC60A2P1, ARID3A, U2AF1L4, TTC39C, SLC17A8, WIPF3, KLLN, LLNLF-187D8.1, FBXL17, MOGAT3, RP5-994D16.11, ZNF268, LRRC37A, ACVR2A, RSRC1, RSKR, SPATA4, TRIM72,
KCNJ3, CYCSP35, FADS3, BCDIN3D, PRCP, KIAA1210, RP11-113I24.1, ZNF546, SULT1A1, ZNF570, DCUN1D3, EFR3B, CACNA1A, NKX3-1, PDGFA, MARVELD3, TRIM41, ENPP1, RP11-93O17.2, SYT14, BAP1, ZNF333, SLC30A7, CNKSR2, SDC3,
FAM234B, FAM110B, TIMM50, MIA2, PDE11A, OSBPL6, HMGN1P14, PIGX, TNFRSF13C, LRRC4C, CT55, PPARA, PLD5, DPP6, KXD1, SHROOM1, RBM22P2, SLC4A1, SPATA17, MYOG, CADPS, NTNG1, SCUBE1, AMER3, GPLD1,
GRIN2A, TOX4, COMMD4, NOG, LPIN3, GPR85, PCDHGA10, SUZ12P1, PCDHB1, FGF12, AC091493.1, ACVR2B, GRM3, RNASEH2B, FGF8, THRB, METTL16, ZNF70, SLC26A4, FAM184B, NEK8, ADNP, GCNT4, RP3-455H14.1, BTBD9,
ERCC4, ZC2HC1C, CTD-2299E8.1, RP4-569D19.5, RP11-43P5.1, MTHFD2P1, ZNF100, MRPS23, ADH6, DNASE1, PGBD4, RP11-451G4.2, DR1, SSH1, USF1, C10orf67, HNRNPA1P40, GPATCH2, DCLRE1C, ZNF578, CNR2, RBFOX3, MEMO1, EEF1A1P31, LYPD4,
TIAL1, RP11-503N18.5, TRIM45, RP11-820K3.2, TRIM59, RP11-703I16.3, EMX2, UBTFL9, ZNF483, SHOX, NOX4, NLGN3, RALYL, MDGA2, CCNC, ZNF652, AL513523.1, AL513523.2, TRPM4, SLITRK1, DAW1, OR8B7P, MIXL1, PTGIR, GPR35,
WNT3, PPIL6, RPGRIP1, PARD6B, ZSWIM1, ZNF527, DAAM1, ANKS1B, NMD3, PAK3, PDZD7, SLC3A1, AC073055.2, RRN3P3, HTATSF1P1, ZNG1E, RP11-484L7.1, KANK1, COL19A1, FGF18, CHST5, TWIST1, CRPPA, RAD52, MIR1915HG,
ZNF414, PLEKHA3, PAX5, GDPGP1, FMR1, RP11-480O10.2, RP11-179A10.2, ZSCAN4, BROX, PRLHR, NEUROD1, PCSK6, FAM124A, SLITRK5, SRGAP2B, HAUS5, RP11-473P24.2, RP1-34L19.1, CACNA1E, MYADML, ZDHHC15, TIPE1, RHD, PER2, RAD51C,
RAB2B, GABBR2, GPR83, ZNF778, NOCT, THAP5, BTBD7P1, ZBTB20, CELF4, MIX23, HDHD3, DPF3, HS3ST1, SLC35F1, INTS6, HSP90AB7P, BPNT1, PIAS2, ZNF320, GSTM3, RP11-111M22.2, CACNG2, AC013470.6, MARVELD2, SLC25A48,
USP49, CDKL1, ME2, LTB4R, CEP41, AC083899.1, SEC63P2, RNF122, GPALPP1, RP11-354K4.1, ZNF66, SRCIN1, ANKRD13D, ZNF26, SERAC1, EFCAB11, RP11-324H7.1, ZNF969P, LRRC19, CPEB1, AHDC1, KLF2P4, BAG4, PCDH9, KBTBD7,
CD47, STXBP4, ZNHIT1, NPAS3, SP9, PLCE1, METTL2A, CAMK2B, GBP1P1, HOMER2, KCNMB1, GPM6B, CEP152, ATP1B2, COMP, SPMIP5, STK31, GTF2H5, FAM76A, KLHL34, RP11-532L16.1, CTSLP2, RAD54L2, ASAP1, RP4-673D20.6,
OR5H1, H2BC26, PRKN, VDAC1P8, RPS14P4, SLC36A2, IL5RA, ZYG11A, CDKAL1, MED19, COA6, MIMS1, SLX4IP, MCOLN3, SFI1, GOLGA6L17P, SEPTIN14, ARHGAP44, GDAP2, TNRC6B, TUBGCP4, MTND5P27, BCORP1, SENP2, ICA1L

Transcription factor: NR6A1 (nuclear receptor subfamily 6 group A member 1)
